# Rubidium

Organism: Homo sapiens
Source: Harmonizome dataset CTD Gene-Chemical Interactions
Set type: chemical
Association: gene-chemical associations by manual literature curation
Measurement: association by literature curation

An alkali metal atom that has formula Rb. (Chemical Entities of Biological Interest Ontology, CHEBI_33322)

Genes (7):
ATP12A SLC12A2 KCNH2 ATP4B TRPC6 KCNQ4 KCNMA1

Link: http://ctdbase.org/detail.go?type=chem&acc=D012413
